Organism: Sus scrofa
Source: Gene Ontology annotations
Aspect: biological process
Evidence codes: IBA biological aspect of ancestor; IEA electronic annotation; ISS sequence or structural similarity

Genes annotated directly (6):
- VPS13A (vacuolar protein sorting 13 homolog A): involved in, IBA
- GLTPD2 (glycolipid transfer protein domain containing 2): involved in, IEA; IBA
- VPS13D (vacuolar protein sorting 13 homolog D): involved in, IBA
- VPS13C (vacuolar protein sorting 13 homolog C): involved in, IBA
- GLTP (glycolipid transfer protein): involved in, IEA; IBA; ISS; ISS (has input glycolipid) PMID:15287756
- PLEKHA8 (pleckstrin homology domain containing A8): involved in, IEA; IBA

Genes annotated directly: involved in, IEA (23):
A0A8W4FFD2 ATG2A ATG2B C2CD2L CIDEA CIDEB ESYT1 FABP1 MTTP OSBPL10 OSBPL11 OSBPL3 OSBPL6 OSBPL7 PHETA1 PHETA2 PITPNA PITPNB PITPNC1 PITPNM1 PITPNM2 PLEKHJ1 PLTP

Further genes annotated to more specific terms (7):
- CERT1 (ceramide transporter 1)
- OSBPL8 (oxysterol binding protein like 8)
- TRIAP1 (TP53 regulated inhibitor of apoptosis 1)
- STARD7
- OSBPL5 (oxysterol binding protein like 5)
- NME4 (NME/NM23 nucleoside diphosphate kinase 4)
- VAT1 (vesicle amine transport 1)

GO term: intermembrane lipid transfer
The transport of lipids between membranes in which a lipid molecule is transported through an aqueous phase from the outer leaflet of a donor membrane to the outer leaflet of an acceptor membrane. This process does not require metabolic energy and can be either spontaneous or mediated by lipid transfer proteins (LTPs).
Identifier: GO:0120009
Parent terms: is a lipid transport; is a membrane organization
Child terms with annotated genes: intermembrane phospholipid transfer (6); intermembrane sphingolipid transfer (1)
